Organism: Homo sapiens
Source: Gene Ontology annotations
Aspect: molecular function
Evidence codes: IBA biological aspect of ancestor; IDA direct assay; IEA electronic annotation; IMP mutant phenotype; IPI physical interaction; ISS sequence or structural similarity

Genes annotated directly (33):
- SAMSN1 (SAM domain, SH3 domain and nuclear localization signals 1): enables, IDA PMID:15381729; IBA
- SYK (spleen associated tyrosine kinase): enables, IPI with UniProtKB:Q6GX35 PMID:20624904
- VAV1 (vav guanine nucleotide exchange factor 1): enables, IPI with UniProtKB:Q6GX35 PMID:20624904
- PIK3R3 (phosphoinositide-3-kinase regulatory subunit 3): enables, IPI with UniProtKB:Q6GX35 PMID:20624904; IEA
- SHC1 (SHC adaptor protein 1): enables, IPI with UniProtKB:O84462 PMID:20624904; IPI with UniProtKB:Q6GX35 PMID:20624904
- PTPN3 (protein tyrosine phosphatase non-receptor type 3): enables, IPI with VCP PMID:10364224
- LCK (LCK proto-oncogene, Src family tyrosine kinase): enables, IPI with UniProtKB:Q6GX35 PMID:20624904
- ABL2 (ABL proto-oncogene 2, non-receptor tyrosine kinase): enables, IPI with UniProtKB:O84462 PMID:20624904; IPI with UniProtKB:Q6GX35 PMID:20624904; IEA
- RASA1 (RAS p21 protein activator 1): enables, IPI with UniProtKB:O84462 PMID:20624904; IPI with UniProtKB:Q6GX35 PMID:20624904
- PTPN5 (protein tyrosine phosphatase non-receptor type 5): enables, IDA PMID:16441242
- SHC3 (SHC adaptor protein 3): enables, IPI with UniProtKB:O84462 PMID:20624904; IPI with UniProtKB:Q6GX35 PMID:20624904
- SHB (SH2 domain containing adaptor protein B): enables, IPI with UniProtKB:Q6GX35 PMID:20624904; IBA
- PTPN6 (protein tyrosine phosphatase non-receptor type 6): enables, IPI with SIGLEC11 PMID:11986327; IBA; IEA
- PTPN11 (protein tyrosine phosphatase non-receptor type 11): enables, IPI with SIGLEC11 PMID:11986327
- STAP1 (signal transducing adaptor family member 1): enables, IPI with LAT2 PMID:20442417
- BCAR3 (BCAR3 adaptor protein, NSP family member): enables, IMP PMID:24216110; IEA
- HCK (HCK proto-oncogene, Src family tyrosine kinase): enables, IPI with UniProtKB:Q6GX35 PMID:20624904
- PIK3R2 (phosphoinositide-3-kinase regulatory subunit 2): enables, IPI with UniProtKB:Q6GX35 PMID:20624904; IEA
- CBLC (Cbl proto-oncogene C): enables, IDA PMID:14661060; IEA
- CRK (CRK proto-oncogene, adaptor protein): enables, IPI with UniProtKB:Q6GX35 PMID:20624904; IEA
- SH3BP2 (SH3 domain binding protein 2): enables, IPI with UniProtKB:Q6GX35 PMID:20624904
- PFN1 (profilin 1): enables, IPI with CTTN (occurs in smooth muscle tissue; part of positive regulation of smooth muscle contraction) PMID:24700464
- IRS1 (insulin receptor substrate 1): enables, IPI with UniProtKB:Q6GX35 PMID:20624904
- NCK2 (NCK adaptor protein 2): enables, IPI with UniProtKB:Q6GX35 PMID:20624904
- PLCG2 (phospholipase C gamma 2): enables, IPI with UniProtKB:Q6GX35 PMID:20624904
- CRKL (CRK like proto-oncogene, adaptor protein): enables, IPI with UniProtKB:O84462 PMID:20624904; IPI with UniProtKB:Q6GX35 PMID:20624904; IEA
- PIK3R1 (phosphoinositide-3-kinase regulatory subunit 1): enables, IPI with UniProtKB:Q6GX35 PMID:20624904; IEA
- GRB2 (growth factor receptor bound protein 2): enables, IPI with UniProtKB:Q6GX35 PMID:20624904; IBA
- VAV2 (vav guanine nucleotide exchange factor 2): enables, IPI with UniProtKB:Q6GX35 PMID:20624904
- FGR (FGR proto-oncogene, Src family tyrosine kinase): enables, IPI with UniProtKB:Q6GX35 PMID:20624904; ISS; IEA
- ABL1 (ABL proto-oncogene 1, non-receptor tyrosine kinase): enables, IPI with UniProtKB:O84462 PMID:20624904; IPI with UniProtKB:Q6GX35 PMID:20624904; IEA
- YES1 (YES proto-oncogene 1, Src family tyrosine kinase): enables, IPI with UniProtKB:Q6GX35 PMID:20624904; IEA
- LDLRAP1 (low density lipoprotein receptor adaptor protein 1): enables, IDA PMID:12451172

Genes annotated directly: enables, IEA (8):
SH2D3A MAPK3 CBLB ZAP70 SOCS3 CBL MAPK1 SH2D3C

Genes annotated directly: enables, IBA (6):
- GRAP (GRB2 related adaptor protein)
- GRAP2 (GRB2 related adaptor protein 2)
- SHD (Src homology 2 domain containing transforming protein D)
- SHE (Src homology 2 domain containing E)
- SHF (Src homology 2 domain containing F)
- SLA (Src like adaptor)

GO term: phosphotyrosine residue binding
Binding to a phosphorylated tyrosine residue within a protein.
Identifier: GO:0001784
Parent terms: is a protein phosphorylated amino acid binding
